Relations of Homo sapiens TMCO2 in curated interaction databases, through Pathway Commons

TMCO2 interacts with COQ8A (IntAct/BioGRID) [PMID 32296183]; PBX3 (IntAct/BioGRID) [PMID 32296183]; PTPN9 (IntAct/BioGRID) [PMID 32296183]; SDCBP (IntAct/BioGRID) [PMID 32296183]; TCEANC (IntAct/BioGRID) [PMID 32296183]; UBASH3A (IntAct/BioGRID) [PMID 32296183].